Organism: Mus musculus
Source: Enrichr library ENCODE Histone Modifications 2015
Set type: genes marked by a histone modification in a cell type, from ChIP-seq
Resource: http://genome.ucsc.edu/ENCODE/downloads.html

Genes (391):
Asb8, Adra1d, Tmem174, Cplx3, Cxcl5, Flt1, Foxa2, Kcnip2, Tmem151b, Efna3, Ctif, Rerg, Usp24, Fndc4, Nr4a3, St8sia1, Kcp, Yap1, Tmcc3, Gria2, Morn4, Itga7, Fhod3, Gm839, Tead2,
Vrtn, Gfpt2, Setmar, Mir125a, Btn1a1, Erbb3, Cthrc1, Cdadc1, Zcchc9, Glt28d2, Nr2f1os, Cdr2l, Pax7, Atp1a3, Foxi3, Dnai2, Ppm1j, Sema4c, Cpne5, Jph4, Efcc1, Cd200r1, Ihh, Wtip, Tcte2,
Adamtsl4, Cdc42ep3, Spsb4, Lrp4, Tmem119, Serpine2, F11r, Chn2, Pik3r3, Insyn1, Jph1, Pax9, Foxd2, Ncald, Rnd2, Sox21, Pax6, Col9a2, 9430041J12Rik, 2310030G06Rik, Btbd7, Hmox1, Tgfb2, Hoxa9, P2rx2,
Pitx3, Tdrd3, Rarg, Gckr, Vat1, Rbm47, Myo1d, Mir99b, Hlf, Hoxa11, Grtp1, Cpe, Kank3, Stxbp5l, Slc17a7, Pou3f3, Cldn7, Pax3, Emb, Ltbp3, Spaca6, Prdm6, Phyhip, Prr16, Anxa3,
Osr2, Kremen1, Sox2, Mkrn2os, Cacnb4, Maneal, Akap19, Gsr, Wwc2, Rhobtb3, Tbc1d14, Neurod2, Aldh1a2, Olfm2, Ripply3, Farp1, Atoh7, Sorcs3, Galnt3, BC048502, Pnpla3, Sox11, Dpf3, Ptk2, Arhgef25,
Batf3, Hhipl1, Neurog2, Sphk1, Pax6os1, Cdk17, Camk2n1, Slc16a11, Htr2a, Trim62, Rn45s, Wnt2b, Tada2a, Rragd, Pcdhgc3, Thrb, Sowahb, Nr4a2, Hmx3, Lemd1, Stx3, Gpsm2, Magi3, Axin2, Entrep1,
Rspo1, Mir1306, Jade1, Tnrc18, Aqp3, Tmem231, Ap1g1, Loricrin, Tbx18, Pkdcc, Slc2a13, Stxbp6, Ccnd2, Sbf2, Fcgr1, Lrp8, Hoxa11os, Ltbp1, Rpp25, Mir9-1, Pdpn, Fam184a, A330041J22Rik, Dnah11, BC016579,
Pou4f1, Hoxc8, Scrn1, Slc8a2, Cbln1, Or52h2, Dysf, Dnajc6, Lrrc75b, Fnip2, BC068281, Nfe2, Slitrk5, Zup1, Slc28a3, Mlf1, Asph, C1qtnf4, Nicol1, Hoxb2, Pald1, Adgrb2, Frmpd1, Crnde, Tlcd4,
Sstr5, Six3, Kcnc3, Zfa-ps, Map7, Bnc1, Lbx2, Slc35d3, Rarres1, Nr2f1, Osbpl2, Esrp1, Otp, Zfp354a, Pcdh17, Abhd5, Kank1, P4ha2, Fa2h, Lhx2, Foxd2os, Cdk5r2, Vopp1, Msc, Hectd2,
Crmp1, 2410004I01Rik, Mt2, Gipc2, Gdf7, Aebp1, Nkx2-3, 6430548M08Rik, Gpr162, Plod1, Vegfc, Cd63, Inhbe, Fbn2, Hoxb5, Rnf182, Six3os1, 4930480M12Rik, Mir196a-1, Mdga2, Foxc2, Sort1, Tfap2e, Evx1, Ndrg2,
Hoxd13, Mast4, Mir688, F2r, Vgll2, Rims2, Ndrg1, Bicdl1, Nkd1, Hoxc9, Commd3, Me1, Nmbr, Unc5a, Prkch, Bmpr1a, Hoxd8, Notch3, Dmrt3, Igf2bp1, Fgfr1, Fkbp1b, Adam11, Afdn, Loxl2,
Adrb3, Zfhx3, Trim67, Nkx2-4, Mir9-2hg, Vwa5b2, Nkx6-2, Reno1, Hmx1, Nol4l, Snai2, Asb4, Pm20d1, Pacsin3, Kcnh3, Greb1, Hmx2, Map6, Dipk1c, Hoxa7, Gnao1, Elovl4, Il11, 2610035F20Rik, Wnt10b,
Slit2, Ptpn5, Gab1, Col8a2, Septin9, Hhip, Or11g27, Hapln3, Slc8a3, Hs6st3, Pard6b, Pcx, 5730420D15Rik, Dlx1, Cblc, Cdkn2b, Urad, Tcf15, Foxa1, Nfatc4, Cbr3, Wnt4, Slc35f3, Fst, Enpp4,
F2rl1, H2-T5, Ddx43, Tnxb, Runx2, Ttyh1, Asic3, Rnf112, Insm1, Rrp15, Otx2os1, Cbln1os, Smad6, Fxyd7, Plppr1, Sh3pxd2b, Habp4, Rhbdl3, AI836003, Frmd5, Mkx, Arg2, Platr8, Ago4, Socs2,
Foxe1, Gli1, Rasl11a, Trim31, Zic2, Tead1, Hdgfl3, Mirlet7e, 9330179D12Rik, Atp6v1c2, Gchfr, Dlk1, Tnfrsf1a, Foxb2, Kcnq1, Ebi3, Gdap1l1, Ffar4, Dkk3, Mafb, Rasl11b, Gfi1, Tcf21, Zic5, Atp5mc2,
Uncx, Cdkn2a, Fbn1, Rnf150, Igf1r, Tmem132c, Mir3093, Igf2bp3, Fam131b, Tbxas1, Barhl2, Rnd1, 9530059O14Rik, Rtkn, Mir1931, Gsg1l

Gene list: H3K27me3 splenic B cell mm9
